# GPR146

Organism: Homo sapiens
Source: miEAA, miRTarBase mature

microRNAs (16):
- hsa-miR-6720-5p
- hsa-miR-1976
- hsa-miR-4753-3p
- hsa-miR-1236-3p
- hsa-miR-6512-3p
- hsa-miR-6515-3p
- hsa-miR-942-5p
- hsa-miR-6809-3p
- hsa-miR-4530
- hsa-miR-6893-3p
- hsa-miR-4667-3p
- hsa-miR-103a-2-5p
- hsa-miR-6887-3p
- hsa-miR-370-3p
- hsa-miR-338-3p
- hsa-miR-660-3p
